Autoimmune Lymphoproliferative Syndrome
Homo sapiens, Comparative Toxicogenomics Database

Identifier: MESH:D056735

Marker or mechanism genes (4):
- FASLG (Fas ligand): OMIM 601859
- FAS (Fas cell surface death receptor): PMID 15877736, 17674358
- CASP8 (caspase 8): OMIM 607271
- NRAS (NRAS proto-oncogene, GTPase): PMID 17517660
